# C-Reactive Protein

Organism: Homo sapiens
Source: Enrichr library PhenGenI Association 2021
Set type: genes mapped to variants associated with a trait
Resource: https://www.ncbi.nlm.nih.gov/gap/phegeni

Genes (492):
IRX3, HLX-AS1, CSMD1, FEM1C, HNRNPA1P4, NTRK2, CDC42EP3, LINC01132, SPMIP7, UQCRFS1, FUT9, LOC284395, BANK1, MIR8062, LRATD1, HNF1A-AS1, ABCG8, LOC101928964, TMEM100, XKR6, MRPL50P4, PARD3B, DCAF8, GSG1L, RNA5SP444,
DUSP23, SMAD1, SLC44A4, HLA-B, PDE4B, ABCG5, BSPRY, TRK-TTT15-1, LRP12, EEF1A1P27, HLX, MELK, CCDC179, FSTL5, CCT5P1, RPS2P25, AGBL1, RPS4XP9, ARAP3, DSP, MIR4468, JMJD1C, RNY5P4, HERC3, LINC01234,
ACKR1, LINC00924, COPS5P1, UTRN, CLMAT3, BCL7B, TRPV1, EML4, ISCA1P2, LOC101927973, IL5, MIR4715, ACSM5, GLUD1P5, NALCN-AS1, SLC26A4, RGS2-AS1, LOC102724832, WASF5P, SMUG1P1, YTHDF3-DT, ZNF335, KLHL13, SST, RPL12P33,
VANGL2, RPL27P2, HLA-DRB9, IL6, FRK, RPSAP64, MIR28, PPIEL, XIRP2-AS1, ANO6, PPP3CA-DT, PRDM10, EIF4A1P1, HMBOX1, ZNF365, TNFSF11, CRNDE, OR7E158P, LINC00113, KDR, PTMAP5, LDLRAD4, CACNB2, TENM1, PPP1R3B,
MIR548AG1, SELENOF, BLOC1S3, KCNIP4, OSMR, MFSD2B, RPL37P3, SLC26A4-AS1, KDF1, RALYL, KCNT2, METTL18, FADS2, TCL1A, SLC39A11, SNRPEP8, HNF4A, MPTX1, CETP, CBL, MTRNR2L5, HTR4, CRYGEP, LOC101929028, CYCSP30,
NEDD9, P2RX7, DCHS2, ZBTB46, LINC03147, ZNF683, SOD1P2, DIP2C-AS1, OR10V7P, MIR548BA, LINC02089, ME3, DST, POM121L12, RPS20P25, BARHL2, ZNF536, AK3P4, TTPA, ARL5B, SPPL3, CASC20, IGF2R, POU6F2, CCN2,
ABCB5, RPS14P7, NCAN, QPCT, NOD1, LOC102546294, HEYL, MBL2, ACAA2, RPL12P4, TTC21B, APOH, ENC1, RGS13, RPL12P20, NACAP2, XPO6, SNORA55, MRPS23P1, C12orf42, BMAL1, RBMXP1, KIAA1217, SCHLAP1, NFE2L1,
UBE2WP1, NT5C1B, CCL3, EOMES, KCNE4, NUDT12, TM9SF3, RAB9BP1, MAPK6P2, ARL6IP1P3, PSAT1, ARHGEF28, IARS1, CARM1, SNCA, WDPCP, TFR2, LINC00861, RAB3GAP2, BTF3P2, STARD13, TFAMP2, ZNF516, HPN-AS1, PCDH15,
SNX29, RPL5P6, TRIB1, GPRC5C, SETP8, EHBP1, STAG1, C1orf87, PCIF1, CA10, LINC00502, EXOC3L2, VN1R64P, PLA2G6, FAM216B, SYNGR2P2, DNAH6, ANO3, RPSAP23, LOC101927960, HLA-DQB1, RPL23P9, AA06, DISC1FP1, LINC01376,
SH3PXD2B, CELSR2, KLF6, ERICH3, ZNF90P3, RNU7-2P, RAD51B, SMIM21, SNTB1, PKDCC, GRIK1-AS1, ERICH3-AS1, SALL1, RPL7P45, TBXT, RPL39P21, OR5M14P, NR5A2, ST3GAL4, DYNC2LI1, MIR8054, SKAP1, OR10J6P, PRKCA, KPNA3,
TJP3, ASIC2, TDRP, NPY, RPL21P67, KCNQ3, PLA2G15, CCT6P5, LRRC34P2, TREM2, LOC101928268, CRBN, SYT6, TBCA, NBAS, HLA-DRB5, ATP6V1G1P7, CNTN4, LYRM4, SRPRB, YWHAQP1, PRSS23, TRQ-TTG4-1, TLNRD1, STX8,
CABP1, TLE1, KIF13B, MC4R, LOC157273, RPL21P16, EFNA5, MAST4, DMD, SUGP1, INPP4B, AUTS2, NR2F2-AS1, GPRC6A, RPS17P12, PLTP, FLJ31662, RPL12P17, CCM2, PTPRG, FTH1P7, ECM2, CICP17, HSPA12A, FTO,
GGTA2P, TNKS, RAB4A, RPL17P12, DPP10, APOE, NLRP3, RPL23AP16, IL12A-AS1, MORF4, HIGD1AP2, HMGA1P2, CBLN4, RPL7P13, GAPDHP72, SRIP1, PABPC4, RNF150, MIR7843, MKRN9P, RPL23AP12, GALC, KCNK2, IL1RN, DNER,
LPL, ASCL1, PFDN4, PALS2, RORA, RGS6, CHLSN, LINC00540, LEPR, AP3D1, POU6F2-AS2, GPX1P2, NKAIN2, LHX5, RNA5SP470, LINC01350, MIR4475, EEF1A1P6, DDX3P3, CENPP, OASL, LINC00922, ACACB, IL6R, RPS6P4,
ULK4, IL1R1, LINC00314, CDH11, ENTREP1, NXPH1, LOC147004, ATF1P1, HMGB1P22, MGLL, SELE, HNF1A, GAPDHP24, CRPP1, POU3F2, HECTD4, CDH18, PTPN2, MARCHF3, CLDN17, GCKR, DCLK1, FBP1, IRF1, RWDD3,
OSBPL9P4, HNRNPA1P13, NOL8, DOK5, HAND2-AS1, GNAQ, LINC01121, HMCN1, CTSB, LOC102724766, FADS1, PCCB, CAMKK2, TGFBR3, ANP32BP3, ZNF326, ARHGAP12, RSPO3, PHKG1P1, EPHA4, RPL31P23, GPR142, LOC101928708, ZSWIM5P3, MTCO3P1,
LMNB1, TOMM22P6, DNAH11, LIPC, ANKRD1, MAGI1, LRRC4C, BAZ1B, MYO1G, CACNA2D1, EPHA7, RPS23P5, ENPP1, MMD, APOC1, RPL17P5, FOXG1, NACAP9, LOXHD1, CWC22, MIR548F1, PCDH1, IL38, SNTG1, RPS3AP49,
CENPE, MMRN1, TUNAR, DPF3, EIF4EBP2P3, B3GALT1, UHRF2, AOPEP, SUSD4, MRPS18CP5, SLC16A9, ZNF101P2, CMC1, CCL4, LINC00184, TOMM40, PTP4A1P4, TPRG1, NIFKP2, RPS26P29, P4HA3, RPL18P8, HPN, CRP, SASH1,
LIN28A, AKAP7, SIGLEC29P, ADAR, ARL2BPP6, NMTRL-TAA2-1, MIR6130, ALB, WWOX, RPL30P9, RASIP1, APBA3, NMNAT1P4, CSMD3, RPSAP37, HFM1, KLHDC4, SIGLEC28P, MIR5579, LARP4B, STK33P1, RNU7-65P, RGS2, CNTN1, GRK3,
PITRM1-AS1, SPOCK1, LINC01194, SPARC, RPL35AP19, RPL27AP5, BRAP, FABP3P2, BMP2, MIR152, RTP4, AIG1, LINC00276, SUMF1, DOCK4, AHSP, RGS1
